GLMP (Homo sapiens): relations recorded in curated interaction databases

GLMP interacts with ABHD17B (IntAct/BioGRID) [PMID 28514442, 33961781]; ABHD18 (IntAct/BioGRID) [PMID 28514442, 33961781]; ADCK1 (IntAct/BioGRID) [PMID 28514442, 33961781]; ALDH5A1 (IntAct/BioGRID) [PMID 28514442]; APOOL (IntAct/BioGRID) [PMID 28514442, 33961781]; ATP12A (IntAct/BioGRID) [PMID 28514442, 33961781]; BDH1 (IntAct/BioGRID) [PMID 28514442, 33961781]; C17orf75 (IntAct/BioGRID) [PMID 28514442]; C5AR2 (IntAct/BioGRID) [PMID 28514442, 33961781]; CDC6 (IntAct/BioGRID) [PMID 28514442, 33961781]; CDYL (IntAct/BioGRID) [PMID 28514442]; CHD1L (IntAct/BioGRID) [PMID 28514442, 33961781]; CLN3 (BioGRID) [PMID 33961781]; DDX19B (BioGRID) [PMID 33961781]; DECR2 (IntAct/BioGRID) [PMID 28514442]; DEPDC1 (IntAct/BioGRID) [PMID 28514442, 33961781]; DHRS9 (IntAct/BioGRID) [PMID 26186194, 28514442, 33961781]; DIPK1A (IntAct/BioGRID) [PMID 28514442, 33961781]; FAM118B (IntAct/BioGRID) [PMID 28514442, 33961781]; FDXR (IntAct/BioGRID) [PMID 28514442, 33961781]; GNAZ (IntAct/BioGRID) [PMID 26186194, 28514442]; GPD1L (IntAct/BioGRID) [PMID 28514442, 33961781]; HEATR6 (IntAct/BioGRID) [PMID 28514442, 33961781]; HSD17B7 (IntAct/BioGRID) [PMID 28514442]; HSPA12A (IntAct/BioGRID) [PMID 28514442].
GLMP interacts with IDH2 (IntAct/BioGRID) [PMID 28514442]; INTS5 (IntAct/BioGRID) [PMID 28514442, 33961781]; INTS8 (IntAct/BioGRID) [PMID 28514442, 33961781]; LARS2 (IntAct/BioGRID) [PMID 28514442, 33961781]; LGALS8 (IntAct/BioGRID) [PMID 26186194, 28514442]; LRP1 (IntAct/BioGRID) [PMID 28514442]; MDN1 (IntAct/BioGRID) [PMID 28514442]; MTG2 (IntAct/BioGRID) [PMID 28514442, 33961781]; MTNAP1 (IntAct/BioGRID) [PMID 28514442]; MTX1 (IntAct/BioGRID) [PMID 28514442, 33961781]; NCLN (IntAct/BioGRID) [PMID 28514442]; NEK4 (IntAct/BioGRID) [PMID 28514442, 33961781]; NFXL1 (BioGRID) [PMID 33961781]; NR2F1 (BioGRID) [PMID 33961781]; NR2F2 (IntAct/BioGRID) [PMID 28514442, 33961781]; PARL (IntAct/BioGRID) [PMID 28514442, 33961781]; PEX16 (IntAct/BioGRID) [PMID 28514442, 33961781]; PRKAG1 (IntAct/BioGRID) [PMID 26186194, 28514442, 33961781]; RPP38 (IntAct/BioGRID) [PMID 28514442]; RTL8C (IntAct/BioGRID) [PMID 28514442, 33961781]; SERPINB13 (IntAct/BioGRID) [PMID 28514442]; SFXN3 (IntAct/BioGRID) [PMID 28514442, 33961781]; SFXN5 (IntAct/BioGRID) [PMID 28514442, 33961781]; SLC25A14 (BioGRID) [PMID 33961781]; SLC25A15 (IntAct/BioGRID) [PMID 28514442, 33961781].
GLMP interacts with SLC25A20 (IntAct/BioGRID) [PMID 28514442, 33961781]; SLC25A24 (IntAct/BioGRID) [PMID 28514442, 33961781]; SLC25A29 (BioGRID) [PMID 33961781]; SLC25A30 (BioGRID) [PMID 33961781]; SLC25A33 (IntAct/BioGRID) [PMID 28514442, 33961781]; SLC25A4 (IntAct/BioGRID) [PMID 28514442, 33961781]; SLC25A5 (BioGRID) [PMID 33961781]; SLC25A6 (IntAct/BioGRID) [PMID 28514442, 33961781]; ST14 (BioGRID) [PMID 33961781]; STX7 (IntAct/BioGRID) [PMID 28514442]; SYNJ2BP (BioGRID) [PMID 31536960]; TFB2M (BioGRID) [PMID 33961781]; TIMM17A (BioGRID) [PMID 33961781]; TIMM23 (IntAct/BioGRID) [PMID 28514442]; TMEM126B (IntAct/BioGRID) [PMID 28514442, 33961781]; TRUB2 (IntAct/BioGRID) [PMID 28514442, 33961781]; TTK (IntAct/BioGRID) [PMID 28514442, 33961781]; TUBA1A (IntAct/BioGRID) [PMID 28514442, 33961781]; TUBA1C (IntAct/BioGRID) [PMID 28514442, 33961781]; TUBA4A (IntAct/BioGRID) [PMID 28514442, 33961781]; TUBB (BioGRID) [PMID 33961781]; TUBB1 (IntAct/BioGRID) [PMID 28514442, 33961781]; TUBB2A (IntAct/BioGRID) [PMID 28514442, 33961781]; TUBB3 (IntAct/BioGRID) [PMID 28514442, 33961781]; TUBB4A (IntAct/BioGRID) [PMID 28514442].
GLMP interacts with TUBB4B (BioGRID) [PMID 33961781]; TUBB8 (IntAct/BioGRID) [PMID 28514442, 33961781]; VDAC3 (BioGRID) [PMID 31536960]; VDR (BioGRID) [PMID 33961781]; VMP1 (BioGRID) [PMID 33961781]; XRCC3 (IntAct/BioGRID) [PMID 28514442, 33961781]; XRN1 (BioGRID) [PMID 15231747].